Organism: Mus musculus
Source: Gene Ontology annotations
Aspect: molecular function
Evidence codes: IEA electronic annotation; IMP mutant phenotype; ISO sequence orthology

Genes annotated directly (2):
- Slc22a1 (solute carrier family 22 (organic cation transporter), member 1): enables, IMP (has target start location external side of plasma membrane; has target end location cytoplasmic side of plasma membrane; occurs in brain microvascular endothelial cell; has input 1-methyl-4-phenyl-1,2,3,6-tetrahydropyridine; part of xenobiotic transport) PMID:20477935; IEA; ISO
- Slc22a2 (solute carrier family 22 (organic cation transporter), member 2): enables, IMP (has target start location external side of plasma membrane; has target end location cytoplasmic side of plasma membrane; occurs in brain microvascular endothelial cell; has input 1-methyl-4-phenyl-1,2,3,6-tetrahydropyridine; part of xenobiotic transport) PMID:20477935; IEA; ISO

Further genes annotated to more specific terms (7):
- Slc28a1
- Slc29a2 (solute carrier family 29 (nucleoside transporters), member 2)
- Slc29a3 (solute carrier family 29 (nucleoside transporters), member 3)
- Slc28a2
- Slc28a2b (solute carrier family 28 member 2b)
- Slc28a3
- Slc29a1 (solute carrier family 29 (nucleoside transporters), member 1)

GO term: pyrimidine nucleoside transmembrane transporter activity
Enables the transfer of a pyrimidine nucleoside, a pyrimidine base covalently bonded to a ribose or deoxyribose sugar from one side of a membrane to the other.
Identifier: GO:0015214
Parent terms: is a nucleoside transmembrane transporter activity
Child terms with annotated genes: cytidine transmembrane transporter activity (3); uridine transmembrane transporter activity (7)
